Organism: Homo sapiens
Source: Harmonizome dataset CORUM Protein Complexes
Set type: protein complex
Association: protein-protein complex associations from curated complexes
Measurement: association by literature curation

Genes (7):
MTA2 RBBP7 MBD3 HDAC2 RBBP4 CHD4 HDAC1

Set: Mi2/NuRD complex
Link: http://mips.helmholtz-muenchen.de/genre/proj/corum/complexdetails.html?id=61
